Organism: Canis lupus familiaris
Source: Gene Ontology annotations
Aspect: biological process
Evidence codes: IBA biological aspect of ancestor; IEA electronic annotation

Genes annotated directly (2):
- CNTROB (centrobin, centriole duplication and spindle assembly protein): involved in, IBA; IEA
- KLHDC8B (kelch domain containing 8B): involved in, IBA; IEA

Further genes annotated to more specific terms (19):
- CEP55 (centrosomal protein 55)
- CHMP1A (charged multivesicular body protein 1A)
- CHMP2A (charged multivesicular body protein 2A)
- CHMP2B (charged multivesicular body protein 2B)
- CHMP3 (charged multivesicular body protein 3)
- CHMP4A (charged multivesicular body protein 4A)
- CHMP4C (charged multivesicular body protein 4C)
- CHMP7 (charged multivesicular body protein 7)
- IQGAP1 (IQ motif containing GTPase activating protein 1)
- IQGAP2 (IQ motif containing GTPase activating protein 2)
- IQGAP3 (IQ motif containing GTPase activating protein 3)
- IST1 (IST1 factor associated with ESCRT-III)
- KIF20A (kinesin family member 20A)
- MITD1 (microtubule interacting and trafficking domain containing 1)
- MTMR3 (myotubularin related protein 3)
- MTMR4 (myotubularin related protein 4)
- PLK1 (polo like kinase 1)
- RHOA (ras homolog family member A)
- VPS4A (vacuolar protein sorting 4 homolog A)

GO term: mitotic cytokinetic process
Any cytokinetic process that is involved in mitotic cell cycle.
Identifier: GO:1902410
Parent terms: is a cytokinetic process; is a mitotic cell cycle process; part of mitotic cytokinesis
Child terms with annotated genes: midbody abscission (14); assembly of actomyosin apparatus involved in mitotic cytokinesis (3); mitotic cleavage furrow formation (2)
